PHF1 (PHD finger protein 1)
Homo sapiens, ChEA3 tissue library, prostate

Content: genes co-expressed with the factor in samples of this tissue

Co-expressed genes (300):
FAM193B HLA-E TEAD3 HLA-C FHIP2B HLA-B RXRB HLA-A CHKB RHBDF1 EPHB6 PBX2 HDAC7 FCGRT CYP27A1 TLE2 DTX3 SORBS3 PRKD2 SRF GABBR1 NUCB1 HDAC5 ATF6B SEMA4C
TCIRG1 STAT6 NECTIN2 FGFR1 EBF4 PHYHIP PILRB SLC25A28 CBX7 STING1 SHC2 CALCOCO1 CPXM1 CTDSP2 CTDSP1 MAFK NFATC4 RGL2 LIMS2 TAP1 TMUB2 YPEL3 UBA7 SLC12A4 SHFL
CX3CL1 ZBTB4 EFEMP2 RBPMS ATG4B BTN3A1 ARHGAP27 TJAP1 WNT5B AGER ADGRA2 SPEG ZNF76 NXF1 TPCN1 NPR2 OBSL1 NYNRIN TPM2 PML GIGYF1 PCDHGC3 IGFBP4 DMPK A4GALT
GSN TBC1D17 MYO9B SYNPO SEMA3B SOD3 CYTH1 CD74 IRF9 PDLIM7 ARRDC2 HSPB8 MGAT1 DXO MAN2C1 TAPBP LCAT SYNGR1 JUNB JPH2 POFUT2 ZMIZ2 SRC ZSCAN18 MOB2
BTN2A1 CNN1 C1R HES1 ROR2 PLXNB1 EYA2 PPP1R12C ANGPTL2 PTOV1 FCHSD1 FBLN1 GAK APOL1 DOCK6 CST3 LZTS2 PIK3IP1 LAMB2 HEXD PIM1 NISCH EPS8L1 TAGLN TRIM8
RASD2 PLIN4 VILL IL4R AQP1 LENG8 NDRG2 ACTG2 EPAS1 TUBGCP6 SLC8B1 EMILIN1 HLA-DRA TOM1 FZD7 BTN3A3 SGSM2 PIP5K1C CSRNP1 ARFGAP1 LRCH4 CLASRP EGFL8 CYTH2 PPP1R15A
MAPK8IP3 ACTA2 SERPING1 FBXW4 KANK2 LEMD2 PDGFRB KMT2B DLGAP4 ADCY5 RELA ZFP36L1 COL27A1 CD40 HGSNAT COL18A1 VAMP2 CEBPD PLD2 AKAP17A TESK1 LTBP4 GTPBP1 COL4A2 PPT2
FLNA CDC42EP4 TEPSIN KLF4 FXYD1 HLA-DPB1 GAS6 SH2B1 ARHGEF1 SGSM3 GADD45B PLXNB2 CDC42EP5 ARAP1 MAP1LC3A DHX58 DEDD2 USP20 PXDC1 DHRS3 ABR MBD6 ENG SIX5 AEBP1
PCED1A RAB11B PIM3 YJU2B ULK1 DDAH2 GRB7 TRIP10 TMEM214 C1S PNPLA2 TRPV4 PHC1 RAMP3 DNAJB2 SLC39A13 RASL12 VSIG2 ADAM33 IL3RA DENND2B C1QTNF1 EVA1C TSC22D4 PDLIM4
NR2F1 ZHX2 TNFAIP2 PEX6 TAF1C TMEM127 WHRN CDK5RAP3 TNFSF12 PNMA8B SYMPK AP5Z1 ZSWIM8 PTPN23 CPT1B MATN2 BHLHE40 SNX33 ZFP36L2 MYO15B TNS2 ZNF395 CUL9 KLC4 MXRA7
WFDC2 RARA PRSS22 SOCS3 SLC24A3 GSDMD GORASP1 HLA-DPA1 TYK2 MMP2 ARHGEF17 TCF21 SUSD6 NAGK SOX17 D2HGDH GGT7 AOC3 HCG4P3 SNRNP70 POPDC2 PALM SPARCL1 FBRS KCNN4
PCP4 NXPH3 MEIS3 CRY2 PI4KAP1 FBXL7 SCARA3 STAT2 HAPLN3 RP11-274B21.3 TTLL3 SPSB3 CYB5R3 TIMP3 ZBTB47 CRELD1 PGM5 ITGA7 PLXND1 DUSP1 AHSA2P IRF3 CENPT STAT5A COL15A1
